# Mesomelic dysplasia Savarirayan type

Organism: Homo sapiens
Source: Enrichr library Rare Diseases AutoRIF ARCHS4 Predictions
Set type: genes associated with a disease
Resource: https://amp.pharm.mssm.edu/geneshot/

Genes (200):
ENAH KCNV1 AC007906.1 RUFY3 ARMH4 SKIDA1 GSTA4 KLHL24 PFN2 TIGD1 KMT2E TCF4 PTBP2 DRAXIN GNG2 SHPRH ZNF674 AMER2 ACVR2A WSB1 TMEM108 KIAA1549 SSBP2 ZEB2 TEX9
ZNF300 ZNF793 TCERG1 HNRNPDL BICD1 RFX3 EPM2AIP1 MMS22L CNTRL TUBA1A NFIB DCLK2 TP53BP1 MYEF2 RP11-619A10.1 TIA1 CBX5 ZNF37BP ST6GAL2 ZNF117 WDR19 SMARCE1 SCART1 FGF13 PPP1R9A
DCX NREP FZD3 ELAVL4 RSF1 SPATA6L RP4-635E18.9 RUFY2 PCDHA4 ZDHHC15 ATAT1 MAP1B MARCKS RP11-307A17.2 ZNF776 TUT4 HDAC9 CREB1 CRMP1 KRI1 PAK5 MPPED2 POU3F4 ZNF519 ANKRD36
CXADR ARID1B BCL11A FOXG1 BRD3 CELF2 SYNE2 EPHA4 SOX11 UBE2Q2P2 FAM110B MYT1L LCOR GRIA1 RP11-1099M24.7 FBXL20 WTAP CASP2 POU3F2 SYT9 RSBN1 CEP97 NKTR S1PR3 KLF7
ZNF224 JAKMIP2 SETBP1 KIDINS220 ATF7IP ZNF292 H3-3A RSPRY1 SOX4 NEUROD6 ELAVL2 ZNF704 POU3F3 ST8SIA2 SPOP IFT81 NKAIN1 SKA2 AUTS2 CEP95 TMSB15A MLLT11 TMSB15B TMIGD2 SMIM18
MAP2 SNCAIP BCL11B ZC2HC1A INTU LINC02210 RC3H1 DPYSL2 OLA1P3 MARCHF6 ASB3 RAD54L2 TTC3 STMN1 ARHGAP19-SLIT1 ADD2 SUGT1 OGA LDHAL6CP THSD7A MED17 ZNF124 RP11-597G23.1 JAM2 PHIP
ST8SIA1 CLASP2 ZNF286B SOX5 ZNF844 LRRC49 COPS7A HNRNPH1 ZNF677 C3orf70 ZNF714 RASGEF1B NFIA ZNF626 PGAP1 RUNX1T1 ARL17B ZNF713 ODF2L NHSL1 ZNF462 FGD4 BTF3L4 ADNP PRR3
RO60 ZNF429 CHD7 CHRNA7 CNTNAP2 ZNF557 MAGI2 MTF2 WDR17 SRGAP3 NBEA RP1-283E3.4 FAM117B ZNF738 TUBB2B LRIG2 ARID2 FNBP1L CEP170 NUDT3 ATRX ZNF286A RANBP17 AKAP9 WNK3
